PD120650
Homo sapiens, Probes & Drugs

Targets (11):
- ALDH1A1 (aldehyde dehydrogenase 1 family member A1): biochemical pActivity 4.35
- CYP1A2 (cytochrome P450 family 1 subfamily A member 2): biochemical pActivity 4.9
- CYP2C19 (cytochrome P450 family 2 subfamily C member 19): biochemical pActivity 4.7
- CYP2C9 (cytochrome P450 family 2 subfamily C member 9): biochemical pActivity 4.85
- CYP2D6 (cytochrome P450 family 2 subfamily D member 6 (gene/pseudogene)): biochemical pActivity 5.25
- CYP3A4 (cytochrome P450 family 3 subfamily A member 4): biochemical pActivity 4.9
- FTL (ferritin light chain): biochemical pActivity 4.45
- GPR55 (G protein-coupled receptor 55): biochemical pActivity 5.49
- MAPT (microtubule associated protein tau): biochemical pActivity 4.55
- POLB (DNA polymerase beta): biochemical pActivity 5.4
- SKA: biochemical pActivity 4.9
